Organism: Sus scrofa
Source: Gene Ontology annotations
Aspect: biological process
Evidence codes: IEA electronic annotation

Genes annotated directly: involved in, IEA (5):
BIN1, CLCF1, HES1, NOTCH1, SERPINE2

GO term: positive regulation of astrocyte differentiation
Any process that activates or increases the frequency, rate or extent of astrocyte differentiation.
Identifier: GO:0048711
Synonyms: up regulation of astrocyte differentiation; up-regulation of astrocyte differentiation; upregulation of astrocyte differentiation
Parent terms: is a positive regulation of glial cell differentiation; is a regulation of astrocyte differentiation
Regulates: positively regulates astrocyte differentiation
